microRNA set: Srpk2
Species: Mus musculus
Database: miEAA, miRTarBase mature

microRNAs (3):
- mmu-miR-1192
- mmu-miR-495-3p
- mmu-miR-669d-5p
